Organism: Homo sapiens
Source: Enrichr library Rummagene transcription factors
Set type: gene sets mined from supplementary tables of open-access papers
Resource: https://rummagene.com/

Genes (52):
- ARHGAP42 (Rho GTPase activating protein 42)
- CDC50A (cell division cycle 50 P4-ATPase accessory subunit A)
- MSANTD3-TMEFF1 (MSANTD3-TMEFF1 readthrough)
- TFCP2L1 (transcription factor CP2 like 1)
- TGFB1 (transforming growth factor beta 1)
- TGFBI (transforming growth factor beta induced)
- TGFBR1 (transforming growth factor beta receptor 1)
- TGFBR2 (transforming growth factor beta receptor 2)
- TGIF1 (TGFB induced factor homeobox 1)
- TGIF2 (TGFB induced factor homeobox 2)
- THBS2 (thrombospondin 2)
- TIAM1 (TIAM Rac1 associated GEF 1)
- TIMM17A (translocase of inner mitochondrial membrane 17A)
- TIMP1 (TIMP metallopeptidase inhibitor 1)
- TIMP2 (TIMP metallopeptidase inhibitor 2)
- TIMP3 (TIMP metallopeptidase inhibitor 3)
- TKT (transketolase)
- TLE1 (TLE family member 1, transcriptional corepressor)
- TM4SF1 (transmembrane 4 L six family member 1)
- TM7SF3 (transmembrane 7 superfamily member 3)
- TMC7 (transmembrane channel like 7)
- TMCC3 (transmembrane and coiled-coil domain family 3)
- TMEFF1 (transmembrane protein with EGF like and two follistatin like domains 1)
- TMEM125 (transmembrane protein 125)
- TMEM127 (transmembrane protein 127)
- TMEM139 (transmembrane protein 139)
- TMEM158 (transmembrane protein 158)
- TMEM167A (transmembrane protein 167A)
- TMEM171 (transmembrane protein 171)
- TMEM182 (transmembrane protein 182)
- TMEM185B (transmembrane protein 185B)
- TMEM222 (transmembrane protein 222)
- TMEM39B (transmembrane protein 39B)
- TMEM41B (transmembrane protein 41B)
- TMEM43 (transmembrane protein 43)
- TMEM54 (transmembrane protein 54)
- TMEM63A (transmembrane protein 63A)
- TMEM98 (transmembrane protein 98)
- TMPRSS13 (transmembrane serine protease 13)
- TMPRSS2 (transmembrane serine protease 2)
- TMPRSS3 (transmembrane serine protease 3)
- TMTC2 (transmembrane O-mannosyltransferase targeting cadherins 2)
- TNFRSF10A (TNF receptor superfamily member 10a)
- TNFRSF10B (TNF receptor superfamily member 10b)
- TNFRSF10C (TNF receptor superfamily member 10c)
- TNFRSF10D (TNF receptor superfamily member 10d)
- TNFRSF11B (TNF receptor superfamily member 11b)
- TNFRSF12A (TNF receptor superfamily member 12A)
- TNFRSF21 (TNF receptor superfamily member 21)
- TNFSF10 (TNF superfamily member 10)
- TNFSF11 (TNF superfamily member 11)
- TNFSF9 (TNF superfamily member 9)

Gene set: PMC4060771-170289.f1.pdf-122-TFAP4 TFAP4
Study: PMC4060771
